GO term: determination of adult lifespan
Species: Nakaseomyces glabratus CBS 138
Database: Gene Ontology annotations
Description: The pathways that regulate the duration of the adult phase of the life-cycle of an animal.
Identifier: GO:0008340
Parent terms: is a multicellular organismal process
Aspect: biological process
Evidence codes: IGI genetic interaction

Genes annotated directly (2):
- TRR2 (thioredoxin-disulfide reductase TRR2): acts upstream of or within, IGI with CGD:CAL0126825 PMID:37105080
- TRR1 (thioredoxin-disulfide reductase TRR1): acts upstream of or within, IGI with CGD:CAL0132754 PMID:37105080
